Curated Gene Ontology annotations of one organism
Evidence codes: EXP inferred from experiment; ISS sequence or structural similarity

cytoplasm (cellular component, GO:0005737)
- gyrB (DNA gyrase subunit B): located in, ISS

6-oxohexanoate dehydrogenase (NADP+) activity (molecular function, GO:0018483)
- chnE (6-oxohexanoate dehydrogenase): enables, EXP PMID:10543838

cyclohexanone monooxygenase activity (molecular function, GO:0018667)
- chnB (Cyclohexanone monooxygenase): enables, EXP PMID:1261545; enables, EXP PMID:10543838; enables, EXP PMID:7093214

Organism: Acinetobacter johnsonii
